# membrane depolarization (GO:0051899)

Organism: Homo sapiens
Source: miEAA, GO Annotations indirect mature

microRNAs (141):
hsa-miR-103a-3p, hsa-miR-106a-5p, hsa-miR-106b-5p, hsa-miR-107, hsa-miR-1200, hsa-miR-1228-3p, hsa-miR-1238-3p, hsa-miR-124-3p, hsa-miR-125a-3p, hsa-miR-125b-5p, hsa-miR-1261, hsa-miR-1291, hsa-miR-130b-5p, hsa-miR-1324, hsa-miR-136-3p, hsa-miR-146a-3p, hsa-miR-150-5p, hsa-miR-17-5p, hsa-miR-1827, hsa-miR-186-3p, hsa-miR-186-5p, hsa-miR-1910-3p, hsa-miR-1911-3p, hsa-miR-192-5p, hsa-miR-194-5p,
hsa-miR-199a-5p, hsa-miR-203a-3p, hsa-miR-203b-3p, hsa-miR-208a-5p, hsa-miR-208b-5p, hsa-miR-20a-5p, hsa-miR-20b-5p, hsa-miR-210-3p, hsa-miR-2116-3p, hsa-miR-216b-5p, hsa-miR-218-1-3p, hsa-miR-2467-3p, hsa-miR-26b-5p, hsa-miR-296-3p, hsa-miR-301a-5p, hsa-miR-301b-5p, hsa-miR-30c-1-3p, hsa-miR-30c-2-3p, hsa-miR-3140-3p, hsa-miR-3167, hsa-miR-3191-5p, hsa-miR-3192-5p, hsa-miR-3201, hsa-miR-335-5p, hsa-miR-338-5p,
hsa-miR-34b-5p, hsa-miR-34c-5p, hsa-miR-3609, hsa-miR-3663-5p, hsa-miR-371a-5p, hsa-miR-371b-5p, hsa-miR-372-5p, hsa-miR-373-5p, hsa-miR-377-5p, hsa-miR-378a-5p, hsa-miR-3921, hsa-miR-3934-5p, hsa-miR-3973, hsa-miR-4257, hsa-miR-4277, hsa-miR-4292, hsa-miR-4312, hsa-miR-4324, hsa-miR-4463, hsa-miR-4468, hsa-miR-4514, hsa-miR-4517, hsa-miR-4524b-3p, hsa-miR-4537, hsa-miR-455-3p,
hsa-miR-4632-3p, hsa-miR-4645-5p, hsa-miR-4653-5p, hsa-miR-4673, hsa-miR-4680-5p, hsa-miR-4682, hsa-miR-4691-5p, hsa-miR-4692, hsa-miR-4722-5p, hsa-miR-4753-3p, hsa-miR-4755-3p, hsa-miR-4768-5p, hsa-miR-4791, hsa-miR-4796-3p, hsa-miR-5004-3p, hsa-miR-514b-5p, hsa-miR-5193, hsa-miR-519d-3p, hsa-miR-520g-3p, hsa-miR-520h, hsa-miR-526b-3p, hsa-miR-544b, hsa-miR-548ah-5p, hsa-miR-556-5p, hsa-miR-584-3p,
hsa-miR-6086, hsa-miR-616-5p, hsa-miR-6165, hsa-miR-627-3p, hsa-miR-640, hsa-miR-6499-3p, hsa-miR-6511a-5p, hsa-miR-6516-5p, hsa-miR-660-3p, hsa-miR-670-3p, hsa-miR-6731-5p, hsa-miR-6749-3p, hsa-miR-6752-3p, hsa-miR-6753-5p, hsa-miR-6775-3p, hsa-miR-6778-3p, hsa-miR-6785-3p, hsa-miR-6788-5p, hsa-miR-6790-3p, hsa-miR-6791-5p, hsa-miR-6792-3p, hsa-miR-6801-3p, hsa-miR-6809-3p, hsa-miR-6810-3p, hsa-miR-6821-3p,
hsa-miR-6833-3p, hsa-miR-6843-3p, hsa-miR-6846-3p, hsa-miR-6848-3p, hsa-miR-6873-5p, hsa-miR-6878-5p, hsa-miR-6880-3p, hsa-miR-7-5p, hsa-miR-7158-3p, hsa-miR-764, hsa-miR-766-5p, hsa-miR-8085, hsa-miR-873-5p, hsa-miR-876-5p, hsa-miR-9-3p, hsa-miR-93-5p
